atrial standstill 2
Xenopus laevis, Alliance of Genome Resources disease annotations

A heart conduction disease that is characterized by a transient or permanent absence of electrical and mechanical atrial activity and has material basis in homozygous mutation in the NPPA gene on chromosome 1p36.

Identifier: DOID:0080663
Synonyms: ATRST2
Parent terms: is a autosomal recessive disease; is a heart conduction disease; is a Atrial Dilation and Standstill
Evidence codes: IEA electronic annotation

Associated genes (2):
- nppa.L (natriuretic peptide A L homeolog): implicated via orthology, IEA based on NPPA (Hsa)
- nppa.S (natriuretic peptide A S homeolog): implicated via orthology, IEA based on NPPA (Hsa)
